Transcription factor: ZNF396 (zinc finger protein 396)
Species: Homo sapiens
Database: ChEA3 tissue library, brain
Content: genes co-expressed with the factor in samples of this tissue

Co-expressed genes (300):
KCNK6, TCF23, CASP10, CDH17, KB-1090H4.2, CA5A, TNFRSF9, TCHHL1, NANOG, ZC3H12D, RP11-153I24.5, IKZF3, SH2D3A, SLC25A45, F2RL3, ZNF554, SEC14L6, SLC30A2, RP11-307A17.2, PKD1L2, ZNF556, BNIP3P28, PAN3, STMP1, TMEM105,
SAG, GALR1, RP11-511B23.4, LRRC57, OLA1P3, CYSLTR1, MARVELD2, RP11-621H8.2, TSPAN10, SHISAL2A, TSLIG3C, MDM4, STAG3L2, HELB, CYP1A2, REXO1L1P, C4orf36, SCIN, KCNH6, ORC6, ADH4, RP11-15G8.1, PCDHB1, AC019109.1, NIBAN3,
MOGAT3, SPN, SIGLEC27P, RP11-550I15.1, CLN3, ZNF665, RCBTB2P1, CTC-281F24.3, AICDA, NCMAP, FOXL2NB, CIITA, EFCAB3, TMEM236, RP11-229P13.2, CEACAMP9, SNX18P27, KLRD1, ZNF716, CTD-2521M24.4, TRIM73, STARP1, MR1, C5AR2, LRRC74B,
CRX, KIR3DX1, PRG3, TOR1AIP2, SFXN2, TRIM72, CCDC122, RP11-286N22.8, FAM221A, LLPH, SLFN12L, ZNG1C, PDE6A, SACK1F, LY9, SLC6A20, ZNF333, NPAP1, HSD17B2, OTUD6A, FCAR, ACOXL, RP11-820K3.3, HCAR1, EYS,
SLC51A, MMS22L, ATP8B3, RP11-737F10.1, HTN1, RP5-1000K24.2, ANKRD10, KCNE4, C16orf54, C1orf56, ITK, ZNF738, BORCS8, NXNL2, MIXL1, GDPGP1, IYD, RP11-65B23.5, TMEM154, PLIN5, MIOX, YWHAQP5, ZNF785, ADGRF1, ZNF26,
CLEC4E, TRAPPC2, HOGA1, CATSPERB, USHBP1, ZNF714, GTF2IP7, MYCBPAP, ZNF385C, CASP14, CCR4, GSDMA, RP11-15D14.2, IL12RB1, ZNF674, C6orf132, ZNF891, NEK5, GABPB2, ASB4, ATP6V0D2, RP11-416K24.1, CCL16, TLCD2, ZNF774,
CABP4, KLRK1, RP11-617J18.1, ANKS4B, CD84, RP11-749H20.3, NPFFR1, ALG14, HNRNPDLP1, IAH1, NUGGC, TECRL, GBP4, NCOR1P3, VWA5B1, XKRYP6, CTD-2026D20.3, CYP4F3, LINC02898, PGBD4P5, PINLYP, MEFV, AC000367.1, KSR1P1, TEX13A,
RBMY2AP, RP11-169L17.3, RBMY2CP, RBMY2DP, CLEC7A, CTCFL, RP11-543F8.3, WFDC1, HMGB1P25, OR52J3, TCAF2, RP11-693I21.1, SRSF3, RP11-568K15.1, RP11-312A15.1, RP11-325M4.2, MSH5, RP11-43A1.1, OR5H4P, PTPN7, PIGQP1, INTS6, AL591704.9, RP5-964H19.4, RP1-90J4.2,
RP11-291O7.1, TMPRSS4, RPL37P21, AC010141.6, UGT2A1, AC005794.1, CTD-2526L21.2, REXO1L4P, RP11-373D7.1, DEFB105B, ELOCP10, ELOCP34, RP11-566H16.1, RP11-1O2.2, IGHVIII-5-2, MRPS17P5, IGKV3-31, RP11-275O4.4, AC005626.3, IGHVIII-76-1, KRTAP9-10P, RP11-432M8.4, IGHVII-65-1, RP11-468N14.4, RP11-557C9.3,
RP11-373F14.2, RP11-163I18.2, IGKV2-4, TSPY12P, IGHVIII-67-3, ZNF736P2Y, RP5-1021I20.7, RP11-417P24.1, IGKV7-3, RP11-429G17.2, RP11-564H18.1, RP11-105L10.1, RP1-249C1.1, IGLJ4, IGHV1-14, RP11-483E23.10, CH17-223I5.10, RP5-1004I9.2, LL22NC03-102D1.16, IGHVII-67-1, RP11-32B5.4, MIA2, RP11-1437A8.2, USP9YP12, RP11-395E19.5,
GU182360.3, IGLV3-30, AL049872.1, CH17-184J24.3, CH17-184J24.4, CH17-220P3.1, CH17-220P3.2, CH17-220P3.3, IGHJ1P, HPRT1P3, RP6-166C19.17, RP6-166C19.20, REXO1L9P, KRT18P53, AC005042.1, AC006499.9, AC008622.1, AC010518.2, AC011380.1, AC012363.1, AC016734.1, AC022210.1, AC026449.1, AC055866.1, AC063956.1,
AC063956.2, AC069499.1, AC073130.2, AC098784.1, AC104581.1, AC105009.1, AL135842.1, AL138751.1, AL158839.1, AL162426.1, AL356135.1, AP001888.1, CH17-184J24.5, CR759815.1, CR847794.1, CT476828.15, CT476828.7, CT476828.8, GU182339.12, GU182339.6, GU182343.5, GU182347.12, GU182352.6, GU182354.3, GU182354.5
